Gene set: PMC4001324 F1
Species: Homo sapiens
Database: Enrichr library PFOCR Pathways 2023
Study: PMC4001324
Set type: genes read from a pathway figure of a published paper
Resource: https://pfocr.wikipathways.org/

Genes (10):
AR, CBL, MTOR, NF1, NRAS, PTEN, RHEB, SHOC2, SOS1, TSC2
